Set: ZNF517 human tf ARCHS4 coexpression
Species: Homo sapiens
Database: Enrichr library ARCHS4 TFs Coexp
Set type: genes whose expression correlates most with the named gene across public RNA-seq samples
Resource: http://amp.pharm.mssm.edu/archs4

Genes (299):
COL5A3, NOS1, IPO5P1, RP11-386I23.1, RP11-478C6.4, CTB-134H23.3, ZNF169, IQANK1, GRK4, PHKG1, DELEC1, PDE4C, CTD-2666L21.3, MORN3, RP11-269M20.1, ACSF3, RPL29P14, R3HDM2, ACP4, N4BP2L2, INPP5B, NR1I3, ZNF843, JMJD7-PLA2G4B, RP11-177B4.1,
ZNF444, MST1P2, AP004289.1, KCNV1, FBXO48, AP006285.1, SLC10A5, TSLIG3C, GUSBP3, RP11-497H16.7, MAP1B, KLHL30, ZNF785, DRC8, TMEM213, TMEM266, POLN, INO80C, NUGGC, TRMT10B, HCAR1, NUDT3, MOGAT3, PLA2G4C, INSL6,
UGT2A1, ZNF844, PKD1L2, FGFR4, HSD17B1, SLC68A1, TSPYL1, PLEKHD1, PNPO, RP1-76C18.1, VENTX, C20orf144, RP11-762H8.2, ZFP69, TAF1L, ZNF8, YWHAQP5, IZUMO2, IGHVII-20-3, TOR1AIP2, SLC13A5, IAH1, CEACAM22P, COL27A1, CTB-159G17.3,
SLC22A25, RPS20P15, MTND4P30, NAGPA, LRRC74BNL, RP11-333E13.4, RP11-606M12.1, ST13P6, TRPV1, FRG1HP, RP11-484L7.2, PRDM2, STOML1, FAM76A, RP11-570L14.1, NRIP2, AC093826.1, VWCE, GDPD4, AKAP9, GPR12, RP4-631H13.6, WDR73, AKR1B1P1, MDM4,
RPS6KL1, PDCD6IPP2, ZNF689, FAAP24, RP11-307A17.2, RP11-490K7.4, GALR1, SYT14, POU5F2, FOXL2NB, SLC25A45, RP11-108B14.4, ASB18, ABCB9, UQCRHL, RP11-214N15.5, EFCAB5, SH2D6, ARGFXP2, ZNF583, RP11-809N15.3, CABP4, MRPS17P1, PXMP4, BBS5,
ZNF382, CH17-39B16.2, MFSD8, PLIN5, BPIFB2, ASGR1, NPFFR1, AC007040.11, RPS4XP5, CYP46A1, BEX2, PLCXD1, CHRNA7, EP400P1, AC026150.6, AP005901.1, ZNF814, RP11-268I9.1, SLC25A16, LINC02210, GFOD2, SNX15, SAR1B, CACNB2, TMEM78,
RPL36AP15, FN3K, RPL7AP33, RPS2P52, RP11-536C10.3, RP11-218F4.2, AC008565.1, RP11-156G14.6, TMEM210, DPYSL2, LINC03042, CCDC30, RP11-597G23.1, RPS4XP1, RHBG, CASP16P, CELSR3, MRPS18AP1, METTL22, NOTUM, RP11-480N24.4, SLC27A1, LIX1, CEACAM19, RP11-74M13.4,
SPATA6L, AP000347.2, RP4-673D20.3, TMEM105, FARP1, POLM, CTC-527H23.1, ARMH1, LRMDA, ZDHHC15, NOS2P3, DUSP9, MAGIX, GYG2P1, AL596220.1, HAP1, ZNF471, SLC2A11, SPATA33, PAX6, PACS2, RPS6P2, ZNF286B, MSH5, KRT8P46,
CNOT9, RPSAP61, C8orf34, TERF2, AC016712.1, RP11-169L17.3, PTGES3L, DMAC2L, KCNG4, RP11-430L17.1, AC156455.2, RP11-373E16.1, CHDH, RIN2, RPL23AP94, ZNF969P, NPIPP1, ADGRD2, EFCAB3, TRIM73, SEPTIN7P2, TRMT9B, RP11-111M22.2, NAA20, CTC-281F24.3,
WDR59, CSTL1, AC005176.2, TMEM150C, GPR148, DHFR2, RNASEK, AP006285.2, ANKRD20A19P, HMGN1P10, SLC14A2, PATE4, MRLN, GS1-44D20.1, RP11-345P4.6, RP11-460G11.2, USHBP1, PGPEP1, OTUD6A, TMED4, NTN5, SCG5, ZNF286A, RP11-455G16.1, ZNF891,
CFAP92, KRT42P, ARHGAP1, WDR97, ASPSCR1, C2orf81, COQ8B, GNG4, ZNF716, AL365202.1, AHSG, ZNF665, RP13-130D24.1, AC024560.3, PYROXD2, ACP7, ZC3H11D, SHISAL2A, CTC-448F2.3, AC017080.1, HSD11B1L, ZNF37BP, GNRHR2, ARMCX4, TTC3,
CCDC38, CYP3A43, GPR173, RPL12P13, CFAP97D1, LRRC37A5P, AL162151.3, FAM227A, SMIM10L1, ASPA, OR7D2, C2orf92, RPL23AP14, POLR2J4, OLA1P3, C5AR2, REDIC1, CNKSR3, NR5A1, GTF2IP7, SLC71A3P, KIR3DX1, TLCD5, AP4S1
